Organism: Homo sapiens
Source: Harmonizome dataset DISEASES Text-mining Gene-Disease Association Evidence Scores
Set type: disease
Association: gene-disease associations from automated text-mining of biomedical literature
Measurement: association by text-mining

Genes (54):
OPHN1, FTSJ1, AFF2, ARHGEF6, ARHGAP18, TSPAN7, STARD13, ZMYM6, PAK3, ZMYM3, DCP2, DLG3, ARHGAP1, RAB39B, TRIM15, TRIM10, ZMYM4, MECP2, TRIM26, UPF3B, HSD17B10, GDI1, NLGN4X, RAB40AL, ALAS2,
PQBP1, ARHGEF7, ACSL4, GDI2, IL1RAPL1, BLTP1, GRIA3, FNDC3A, ARX, EFNB1, DCPS, MAOA, ZNF41, ST14, SYN1, ZNF81, SULT2B1, FMR1, ATRX, MPP3, C1QBP, BGN, CBL, APPL1, KDM5C,
RPS6KA3, MAOB, AR, FGFR1

Gene set: non-syndromic intellectual disability
An intellectual disability that is characterized by the absence of associated medical and behavioral signs and symptoms. (Human Disease Ontology, DOID_0050889)
